Organism: Arabidopsis thaliana
Source: miEAA, miRBase Seed family mature

microRNAs (1):
- ath-miR5014a-5p

microRNA set: CACUUAG
